Organism: Sus scrofa
Source: Gene Ontology annotations
Aspect: biological process
Evidence codes: IBA biological aspect of ancestor; IEA electronic annotation

Genes annotated directly (7):
- ELOVL1: involved in, IBA; IEA
- ELOVL2: involved in, IBA
- ELOVL3: involved in, IEA
- ELOVL4: involved in, IBA
- ELOVL5: involved in, IBA; IEA
- ELOVL6: involved in, IBA; IEA
- ELOVL7: involved in, IEA

GO term: fatty acid elongation, monounsaturated fatty acid
Elongation of a fatty acid chain into which one C-C double bond has been introduced.
Identifier: GO:0034625
Parent terms: is a fatty acid elongation, unsaturated fatty acid
